Organism: Mus musculus
Source: miEAA, NPInter mature

microRNAs (2):
mmu-miR-1251-5p, mmu-miR-6339

microRNA set: NONMMUG003327
